neural plate
Danio rerio, FishEnrichr library Phenotype GeneRIF Predicted zscore

Set type: genes predicted for the term from their co-expression with genes already linked to it

Genes (133):
- actl6a (actin like 6A)
- acvr1l (activin A receptor, type 1 like)
- acvr2ba (activin A receptor type 2Ba)
- akap12b (A-kinase anchoring protein 12b)
- alcamb (activated leukocyte cell adhesion molecule b)
- apela (apelin receptor early endogenous ligand)
- arf1 (ARF GTPase 1)
- asb11 (ankyrin repeat and SOCS box containing 11)
- aurka (aurora kinase A)
- bmp2b (bone morphogenetic protein 2b)
- bmp7a (bone morphogenetic protein 7a)
- bms1 (BMS1 ribosome biogenesis factor)
- brd2a (bromodomain containing 2a)
- cart4 (cocaine- and amphetamine-regulated transcript 4)
- ccnd1 (cyclin D1)
- cdc25b (cell division cycle 25B)
- cdc6 (cell division cycle 6 homolog (S. cerevisiae))
- cdt1 (chromatin licensing and DNA replication factor 1)
- cdx4 (caudal type homeobox 4)
- cfdp1 (chromatin remodeling protein CFDP1)
- chd7 (chromodomain helicase DNA binding protein 7)
- cnot8 (CCR4-NOT transcription complex, subunit 8)
- crabp2b (cellular retinoic acid binding protein 2, b)
- ctbp1 (C-terminal binding protein 1)
- ctcf (CCCTC-binding factor (zinc finger protein))
- ctnna1 (catenin alpha 1)
- ctnnb2 (catenin, beta 2)
- cxcr4a (C-X-C motif chemokine receptor 4a)
- cyp26a1 (cytochrome P450 family 26 subfamily A member 1)
- ddx27 (DEAD-box helicase 27)
- ddx39ab (DExD-box helicase 39Ab)
- ddx46 (DEAD-box helicase 46)
- dhx16 (DEAH-box helicase 16)
- dkc1 (dyskerin pseudouridine synthase 1)
- dld (deltaD)
- dtl (denticleless E3 ubiquitin protein ligase adapter)
- dvl2 (dishevelled segment polarity protein 2)
- efnb2b (ephrin B2b)
- elavl1a (ELAV like RNA binding protein 1a)
- elovl7b (ELOVL fatty acid elongase 7b)
- esco2 (establishment of sister chromatid cohesion N-acetyltransferase 2)
- etv4 (ETS variant transcription factor 4)
- etv5b (ETS variant transcription factor 5b)
- eve1 (even-skipped-like1)
- ezh2 (enhancer of zeste 2 polycomb repressive complex 2 subunit)
- fbl (fibrillarin rRNA 2'-O-methyltransferase)
- fgf3 (fibroblast growth factor 3)
- fgf8a (fibroblast growth factor 8a)
- fgfr1a (fibroblast growth factor receptor 1a)
- foxa3 (forkhead box A3)
- foxd3 (forkhead box D3)
- foxi1 (forkhead box i1)
- fzd7b (frizzled class receptor 7b)
- gar1 (GAR1 ribonucleoprotein)
- gata6 (GATA binding protein 6)
- gbx1 (gastrulation brain homeobox 1)
- gdf3 (growth differentiation factor 3)
- gpc4 (glypican 4)
- grhl3 (grainyhead like transcription factor 3)
- gsc (goosecoid)
- gspt1l (G1 to S phase transition 1, like)
- has2 (hyaluronan synthase 2)
- hcfc1a (host cell factor C1a)
- hdac1 (histone deacetylase 1)
- her1 (hairy-related 1)
- her5 (hairy-related 5)
- her7 (hairy and enhancer of split related-7)
- hes3 (hes family bHLH transcription factor 3)
- hes6 (hes family bHLH transcription factor 6)
- hspb1 (heat shock protein family B (small) member 1)
- id1 (inhibitor of DNA binding 1, HLH protein)
- irx7 (iroquois homeobox 7)
- lft1 (lefty1)
- lft2 (lefty2)
- mapk14a (mitogen-activated protein kinase 14a)
- med24 (mediator complex subunit 24)
- med27 (mediator complex subunit 27)
- metap2b (methionyl aminopeptidase 2b)
- mtrex (Mtr4 exosome RNA helicase)
- mych (myelocytomatosis oncogene homolog)
- nanog (nanog homeobox)
- ncapd2 (non-SMC condensin I complex, subunit D2)
- ncaph (non-SMC condensin I complex, subunit H)
- nipblb (NIPBL cohesin loading factor b)
- nog1 (noggin 1)
- noto (notochord homeobox)
- nucleolin (nucleolin multifunctional protein)
- otx2a (orthodenticle homeobox 2a)
- panx1a (pannexin 1a)
- pnn (pinin, desmosome associated protein)
- pnrc2 (proline-rich nuclear receptor coactivator 2)
- porcnl (porcupine O-acyltransferase like)
- pou5f3 (POU domain, class 5, transcription factor 3)
- prim1 (DNA primase subunit 1)
- rac1a (Rac family small GTPase 1a)
- racgap1 (Rac GTPase activating protein 1)
- rad21a (RAD21 cohesin complex component a)
- rarab (retinoic acid receptor, alpha b)
- rbmx (RNA binding motif protein X-linked)
- ror2 (receptor tyrosine kinase-like orphan receptor 2)
- rrm2 (ribonucleotide reductase M2 polypeptide)
- ruvbl2 (RuvB-like AAA ATPase 2)
- ryk (receptor like tyrosine kinase)
- sae1 (SUMO1 activating enzyme subunit 1)
- sall4 (spalt-like transcription factor 4)
- sfrp1a (secreted frizzled-related protein 1a)
- slc43a1a (solute carrier family 43 member 1a)
- smad5 (SMAD family member 5)
- smarca4a (SWI/SNF related BAF chromatin remodeling complex subunit ATPase 4a)
- smarcc1a (SWI/SNF related BAF chromatin remodeling complex subunit C1a)
- smo (smoothened, frizzled class receptor)
- snai1a (snail family zinc finger 1a)
- snu13b (SNU13 homolog, small nuclear ribonucleoprotein b (U4/U6.U5))
- snw1 (SNW domain containing 1)
- sox11b (SRY-box transcription factor 11b)
- sox3 (SRY-box transcription factor 3)
- sox32 (SRY-box transcription factor 32)
- sp1 (sp1 transcription factor)
- ssrp1a (structure specific recognition protein 1a)
- stm (starmaker)
- tbx16 (T-box transcription factor 16)
- tbxta (T-box transcription factor Ta)
- tdgf1 (teratocarcinoma-derived growth factor 1)
- tnpo2a (transportin 2a)
- tp53 (tumor protein p53)
- ttk (ttk protein kinase)
- uhrf1 (ubiquitin-like with PHD and ring finger domains 1)
- vangl2 (VANGL planar cell polarity protein 2)
- vgll4l (vestigial like 4 like)
- vox (ventral homeobox)
- vrtn (vertebrae development associated)
- wnt11 (wingless-type MMTV integration site family, member 11)
- wnt8a (wingless-type MMTV integration site family, member 8a)
